Structure: immature gonad
Species: Danio rerio
Database: Alliance of Genome Resources curated wild-type expression
Description: Immature reproductive tissue that has not undergone final maturation into either testis or ovary. During gonadal development, the gonad may be  transiently intersexual where there is a  parallel presence of both oocytes and spermatocytes.
Identifier: ZFA:0005272
Synonyms: juvenile gonad; juvenile ovary
Parent terms: is a anatomical entity; is a multi-tissue structure; part of reproductive system
Aspect: zebrafish anatomy

Genes expressed here (26):
- amh (anti-Mullerian hormone): (Larval:Days 21-29, RNA in situ) PMID:24040125; (Larval:Days 21-29, RT-PCR) PMID:28203731; 4 more
- nr0b1 (nuclear receptor subfamily 0, group B, member 1): (Larval:Days 14-20, RNA in situ) PMID:27267667; (Larval:Days 21-29, RNA in situ) PMID:27267667
- sox9a (SRY-box transcription factor 9a): (Larval:Days 14-20, RNA in situ) PMID:20553901
- ptges2 (prostaglandin E synthase 2): (Larval:Days 14-20, RT-PCR) PMID:20362066; (Larval:Days 21-29, RT-PCR) PMID:20362066
- gdf9 (growth differentiation factor 9): (Larval:Days 21-29, RT-PCR) PMID:28203731; (Larval:Days 21-29, RNA in situ) PMID:28203731
- cyp26b1 (cytochrome P450 family 26 subfamily B member 1): (Larval:Days 14-20, RNA in situ) PMID:24040125
- wnt4 (wingless-type MMTV integration site family, member 4): (Larval:Days 21-29, RNA in situ) PMID:30446521
- rbm46 (RNA binding motif protein 46): (Larval:Days 14-20, RNA in situ) PMID:33524105
- cyp19a1a (cytochrome P450 family 19 subfamily A member 1a): (Larval:Days 14-20, RT-PCR) PMID:32001440; (Larval:Days 14-20, RNA in situ) PMID:27267667; 3 more
- igf3 (insulin-like growth factor 3): (Larval:Days 21-29, RNA in situ) PMID:33276384
- dmrt1 (doublesex and mab-3 related transcription factor 1): (Larval:Days 14-20, RT-PCR) PMID:32001440
- fancl (FA complementation group L): (Larval:Days 14-20, RNA in situ) PMID:20661450
- fgf24 (fibroblast growth factor 24): (Larval:Days 14-20, RNA in situ) PMID:28873404
- ddx5 (DEAD-box helicase 5): (Larval:Days 14-20, RNA in situ) PMID:32873816
- gsdf (gonadal somatic cell derived factor): (Larval:Days 21-29, RNA in situ) PMID:28856758
- nanos2 (nanos homolog 2): (Larval:Days 21-29, RNA in situ) PMID:23228893
- sycp3 (synaptonemal complex protein 3): (Larval:Days 14-20, RT-PCR) PMID:28590408
- tp53 (tumor protein p53): (Larval:Days 14-20, RT-PCR) PMID:27267667
- dnd1 (DND microRNA-mediated repression inhibitor 1): (Larval:Days 14-20, RT-PCR) PMID:28590408
- cyp26a1 (cytochrome P450 family 26 subfamily A member 1): (Larval:Days 14-20, RNA in situ) PMID:24040125; (Larval:Days 21-29, RNA in situ) PMID:24040125
- ptgdsb.1 (prostaglandin D2 synthase b, tandem duplicate 1): (Larval:Days 21-29, RT-PCR) PMID:20362066; (Larval:Days 14-20, RNA in situ) PMID:20362066; 2 more
- zp3 (zona pellucida glycoprotein 3): (Larval:Days 21-29, RNA in situ) PMID:16481590
- aldh1a2 (aldehyde dehydrogenase 1 family, member A2): (Larval:Days 14-20, RNA in situ) PMID:24040125; (Larval:Days 21-29, RNA in situ) PMID:24040125
- ddx4 (DEAD-box helicase 4): (Larval:Days 14-20, RNA in situ) PMID:20553901; (Larval:Days 14-20, RNA in situ) PMID:24040125; 9 more
- dmrt3a (doublesex and mab-3 related transcription factor 3a): (Larval:Days 14-20, RNA in situ) PMID:18282142
- piwil1 (piwi-like RNA-mediated gene silencing 1): (Larval:Days 14-20, RT-PCR) PMID:28590408
